Disease: Brugada syndrome 2
Species: Drosophila melanogaster
Database: Alliance of Genome Resources disease annotations
Description: A Brugada syndrome that has material basis in heterozygous mutation in the GPD1L gene on chromosome 3p22.
Identifier: DOID:0110219
Synonyms: BRGDA2; GPD1L-RELATED CONDITION
Parent terms: is a Brugada syndrome
Evidence codes: IEA electronic annotation

Associated genes (3):
- Gpdh1 (Glycerol-3-phosphate dehydrogenase 1): implicated via orthology, IEA based on GPD1L (Hsa)
- Gpdh2 (Glycerol-3-phosphate dehydrogenase 2): implicated via orthology, IEA based on GPD1L (Hsa)
- Gpdh3 (Glycerol-3-phosphate dehydrogenase 3): implicated via orthology, IEA based on GPD1L (Hsa)
